# Cytochrome P450 - Arranged By Substrate Type R-HSA-211897

Organism: Homo sapiens
Source: Enrichr library Reactome 2022
Set type: genes taking part in a curated pathway
Resource: https://reactome.org/download-data

Genes (65):
CYP27A1, CYP11A1, CYP39A1, CYP1A1, CYP2B6, CYP2S1, AHRR, LOC107987479, CYP8B1, CYP4F11, NCOA2, CYP26B1, CYP4F12, CYP2U1, CYP4F3, CYP3A7-CYP3A51P, CYP4B1, CYP2C18, ARNT2, CYP3A4, CYP26A1, CYP2A7, CYP2E1, CYP21A2, CYP4A22,
MIA3, CYP2W1, CYP3A5, NR1H4, VDAC2, CYP4F22, CYP7B1, CYP2C9, AHR, CYP2A6, CYP11B2, POMC, FDX2, RXRA, CYP4F8, CYP4V2, CYP19A1, CYP2C8, FDX1, CYP2C19, CYP3A43, CYP2A13, CYP1A2, CYP51A1, CYP1B1,
CYP24A1, CYP7A1, CYP2J2, TBXAS1, CYP4F2, NCOA1, CYP11B1, CYP26C1, FDXR, CYP2F1, CYP27B1, CYP2R1, PTGIS, CYP4A11, CYP46A1
